Compound: GNE-049
Species: Homo sapiens
Database: Probes & Drugs

Targets (4):
- BRD4 (bromodomain containing 4): biochemical pActivity 6.04
- CECR2 (CECR2 histone acetyl-lysine reader): biochemical pActivity 4.85
- CREBBP (CREB binding lysine acetyltransferase): inhibitor; biochemical pActivity 8.96; cellular pActivity 7.88
- EP300 (EP300 lysine acetyltransferase): inhibitor; biochemical pActivity 8.89; cellular pActivity 7.86
